Organism: Canis lupus familiaris
Source: Gene Ontology annotations
Aspect: molecular function
Evidence codes: IEA electronic annotation

Genes annotated directly: enables, IEA (5):
- SLC43A2 (solute carrier family 43 member 2)
- SLC3A2 (solute carrier family 3 member 2)
- SLC7A8 (solute carrier family 7 member 8)
- SLC7A5 (solute carrier family 7 member 5)
- SLC38A9 (solute carrier family 38 member 9)

GO term: L-leucine transmembrane transporter activity
Enables the transfer of L-leucine from one side of a membrane to the other. L-leucine is 2-amino-4-methylpentanoic acid.
Identifier: GO:0015190
Parent terms: is a neutral L-amino acid transmembrane transporter activity; is a L-amino acid transmembrane transporter activity; is a branched-chain amino acid transmembrane transporter activity
